# autosomal dominant intellectual developmental disorder 74

Organism: Rattus norvegicus
Source: Rat Genome Database disease ontology annotations
Evidence codes: ISO sequence orthology

An autosomal dominant intellectual developmental disorder characterized by global developmental delay, including delay of gross and fine motor skills and speech delay, and variable subtle dysmorphic facial features that has material basis in heterozygous mutation in the HNRNPC gene on chromosome 14q11.

Genes annotated directly (1):
- Hnrnpc (heterogeneous nuclear ribonucleoprotein C): ISO from OMIM; ISO from ClinVar PMID:25741868

Identifier: DOID:0061047
Synonyms: MRD74
Parent terms: is a autosomal dominant intellectual developmental disorder
